PMC3022823__F9
Homo sapiens, Harmonizome dataset PFOCR Pathway Figure Associations 2024

FBPA clustering on gene expression in the bystander response (Pathway Figure Optical Character Recognition, )

Study: PMC3022823
Link: https://pfocr.wikipathways.org/figures/PMC3022823__F9.html
Set type: pathway
Association: protein-pathway associations extracted from figures in published literature
Measurement: association by literature curation

Genes (35):
C3, CDKN1A, CEBPA, CEBPB, CEBPD, CEBPE, CHIC1, CREBBP, E2F1, EP300, FOXL2, G6PD, GADD45G, GDF15, HOXB7, IL11, IL12A, IRF3, JUN, KAT2B, KLF2, MEOX2, MT1E, MYC, NCOR1,
NFE2L2, NFKBIZ, PTGS2, RELA, RELB, SP1, TNFRSF10C, TP63, VAV1, ZFP36
